# SB-298

Organism: Homo sapiens
Source: Probes & Drugs

Targets (4):
- ADORA3 (adenosine A3 receptor): biochemical pActivity 6.38
- ADORA2B (adenosine A2b receptor): biochemical pActivity 8.92
- ADORA2A (adenosine A2a receptor): biochemical pActivity 5.67
- ADORA1 (adenosine A1 receptor): biochemical pActivity 7.17
